cfa-miR-590
Canis lupus familiaris, miRDB v6.0

Method: targets predicted by MirTarget, scored from 50 to 100; a score above 80 is most likely real

Predicted targets, score 80 to 90 (294):
A1CF, ABCB1, ABCG5, ACTL6A, ADAMTS5, AGMO, AHR, AKAIN1, AKNAD1, ALCAM, ANGPTL3, ANKRD34B, APCDD1, APCDD1L, APELA, ARHGAP26, ARL1, ARL13B, ARNT2, ASB5, ATF1, ATG5, ATP10B, B3GALNT1, B4GALT6,
BCAR3, BCAT1, BCL7B, BLTP3B, C1H18orf63, C20H3orf49, C32H4orf17, CAMK2D, CAPS2, CARF, CBLL1, CCDC171, CDC40, CDH19, CDKAL1, CDKL1, CDKL2, CENPE, CEP135, CEP152, CEP97, CFL2, CHORDC1, CILK1, CLOCK,
CMAS, CNOT6, CNR1, CNST, CNTN3, CRKL, DAAM1, DARS1, DCLK1, DENND4C, DGKH, DIPK1A, DMXL1, DNAJB14, DNAJC25, DNAJC28, DSC2, DYNLT3, ECSCR, EEF2K, EIF3J, ELOVL5, EOMES, EPHA6, ERBB4,
ERLIN1, ERO1B, ESF1, EVI5, FAM161A, FAM161B, FAM169A, FAR2, FASTKD1, FAT4, FBXO43, FEM1B, FLRT2, FLT1, FMO3, FNTA, FOXN2, GAPVD1, GMFB, GNA14, GNG2, GOLGB1, GOSR1, GPM6B, GRIA3,
GRIK2, GRIP2, GSK3B, GSTCD, GTF2A1L, GTSE1, H2BC11, HDHD2, HERC3, HEXIM1, HIGD1A, HIPK3, HMGB2, HNRNPR, HSD17B11, HSPA13, IBTK, IDH1, IFGGB1, IFIH1, IKZF2, IPO5, IPO7, ITGA1, KCNH7,
KIAA1191, KLHL24, LAMP2, LDHB, LEPROTL1, LIPG, LOC100688853, LOC102155828, LOC106557821, LOC474791, LOC480491, LOC484343, LOC488316, LPP, LRAT, LRRC39, LRRC4, LRRK2, LZIC, MAN1A2, MANSC1, MAPRE1, MARVELD2, MDM4, MIER1,
MIPOL1, MMRN1, MOSPD2, MPEG1, MRE11, MRPL19, MTMR4, MTUS2, MTX3, NDUFAF5, NFAT5, NFYB, NLGN1, NLN, NPHS1, NPY2R, NR2C2, NUDCD1, NUS1, PCMT1, PDC, PDCL, PDE10A, PDIK1L, PDZK1,
PFDN4, PHACTR4, PHF1, PIAS2, PICALM, PIK3CG, PLCB4, PLN, PLPPR4, PLSCR1, POLR3G, PPA1, PPP1R1C, PPP1R21, PREX2, PRKAA2, PROX2, PRPF38B, PRSS35, PRSS45, PSD3, PTBP2, PTGR2, PTP4A1, PTPRC,
PURA, PUS10, RAB11FIP1, RAB11FIP2, RAB39A, RAB9A, RAD23B, RB1CC1, RBM39, RBM8A, RECQL, REL, RFX3, RIDA, RNF128, RUFY2, SAPCD2, SBF2, SCN1A, SDC4, SEMA3D, SENP5, SESN3, SF3B1, SGIP1,
SH3BGRL, SH3BGRL2, SH3GLB1, SHCBP1, SHOC2, SHPRH, SIM1, SIX2, SLAIN2, SLC30A1, SLC35D2, SLC36A1, SLC3A1, SLC9A7, SMAD5, SMIM11, SMIM15, SNAP25, SOWAHC, SPARCL1, SPIN4, SSB, SSBP2, SSPN, ST3GAL6,
STARD13, STIM2, SYT10, SYT16, TAF9B, TAOK1, TCEA1, THAP2, THNSL1, TJAP1, TLR3, TMEM170B, TMEM255A, TMEM38B, TMEM59, TMTC4, TP53BP2, TP53INP1, TPK1, TSC22D2, TSPAN2, TTC33, TULP4, USP16, USP28,
UTP23, VCPIP1, VPS4A, VSTM2A, WASHC4, WDR33, WDR55, ZBED8L, ZBTB35, ZDHHC15, ZFAND1, ZFAND3, ZNF143, ZNF367, ZNF407, ZNF529, ZNF800, ZNF835, ZNG1

Predicted targets, score 90 to 100 (182):
ABCD2, ABHD13, ACTR2, ADAM22, ANKRA2, ARHGAP5, ATP11A, ATRX, AUH, AZIN1, BCL10, BPNT2, C33H3orf38, C8H14orf39, CADM2, CAMSAP2, CAMTA1, CCDC102B, CCSER2, CD80, CDC14A, CEP57L1, CEP68, CGGBP1, CHD9,
CHIC1, CHMP1B, COPB1, COPS2, CPEB2, CREG2, CRISPLD1, CSDE1, CUL4A, CYCS, CYLD, DCAF10, DDX46, DIAPH3, DIDO1, DLAT, DLX5, EDIL3, ELOVL7, ERGIC2, ESCO2, EXOC5, FAM117B, FAM135A, FBXO45,
FGD4, FGF12, FGG, FILIP1, FNDC3A, FRMPD4, FSD1L, GK5, GKAP1, GPR37, GRB14, HLF, HNMT, HOOK1, HYCC1, HYCC2, IL2, ITGB8, ITPR2, JMJD1C, KIF21A, KLHL32, KRTAP27-1, LARP4, LCA5,
LIN54, LOC479185, LOX, LPL, LRP1B, LRP6, LSAMP, LYSMD3, MBNL1, MBNL3, MLF1, MOXD1, MTRR, MYCT1, MYO6, NBEAL1, NCK1, NCOA1, NDFIP2, NDNF, NR1D2, NRXN1, NUDT12, NUP107, NXT2,
OSBPL8, OXR1, PARP4, PARP8, PCDH9, PDS5B, PHACTR2, PLEKHA1, PPP2R2C, PPP2R3A, PRKACB, PRKG1, QNG1, RACGAP1, RBM12B, RBM27, RBM48, RC3H2, RFX7, RO60, RSPH3, SAMTOR, SBSPON, SCAF11, SCAI,
SCN10A, SCP2, SEC23IP, SEC24A, SEMA3C, SERPINA6, SLC30A5, SLC39A3, SMAD2, SMC6, SNX13, SPART, SPIRE1, SPRED1, SPTSSB, SREK1, SRSF12, SST, STAG2, STEAP2, STXBP5, SYNCRIP, SYT4, TEAD1, THAP1,
TIAL1, TMED5, TMEM106B, TMEM11, TMEM154, TMEM182, TMEM245, TMEM33, TMEM65, TMEM74, TMF1, TMTC3, TMX3, TSLIG2, TWF1, UBE2W, UFM1, USP53, VGLL3, VPS37A, WASF3, WASL, XPO4, YOD1, ZBTB41,
ZMYND11, ZNF146, ZNF214, ZNF287, ZNF507, ZNHIT6, ZYG11B

Transcript models since retired from RefSeq, score 80 or more (904):
XM_005628988, XM_005627425, XM_848173, XM_003639813, XM_005640109, XM_014113695, XM_005633958, XM_005627692, XM_005621922, XM_014108729, XM_005617705, XM_014108094, XM_014118164, XM_014119293, XM_005638868, XM_014113099, XM_014113689, XM_014111091, XM_014119612, XM_014117082, XM_014113698, XM_014113893, XM_003434127, XM_014117901, XM_014122601,
XM_014109892, XM_005616692, XM_014107385, XM_014113691, XM_014121410, XM_014122811, XM_014117558, XM_005641191, XM_005639928, XM_005633682, XM_014106730, XM_014108659, XM_005637122, XM_005626285, XM_005627538, XM_545551, XM_536035, XM_005627546, XM_014120210, XM_005627910, XM_005617565, XM_014122809, XM_005622836, XM_005628994, XM_014112508,
XM_859741, XM_014111221, XM_005634537, XM_005634538, XM_014119573, XM_005615498, XM_014119579, XM_014115432, XM_014122400, XM_845216, XM_005629406, XM_014110766, XM_005639343, XM_014121837, XM_532891, XM_543825, XM_005641781, XM_014110406, XM_844832, XM_014120213, XM_538557, XM_014112601, XM_005618456, XM_014110770, XM_005627570,
XM_005630378, XM_014117240, XM_014117062, XM_014110095, XM_014122602, XM_005634469, XM_003640173, XM_014109621, XM_014114809, XM_014121602, XM_005640615, XM_014111762, XM_543149, XM_014112480, XM_014112172, XM_014119679, XM_005627571, XM_003433561, XM_014109026, XM_005615987, XM_534321, XM_014120004, XM_845331, XM_005637443, XM_005641620,
XM_014119617, XM_014121712, XM_014113758, XM_005627676, XM_544207, XM_014121703, XM_014108462, XM_005632250, XM_014107384, XM_005637533, XM_543764, XM_014106581, XM_005622840, XM_014113107, XM_014121585, XM_014117392, XM_014106710, XM_014106653, XM_014120835, XM_014110127, XM_533013, XM_005634102, XM_014115834, XM_014113109, XM_014117064,
XM_005618460, XM_003638904, XM_005636712, XM_539059, XM_005620210, XM_005615393, XM_014112168, XM_014106478, XM_005629957, XM_005637935, XM_014115049, XM_005640257, XM_014108951, XM_014112505, XM_845409, XM_005638785, XM_005633628, XM_005641551, XM_005626529, XM_014109035, XM_014110408, XM_014117525, XM_014122764, XM_014122604, XM_014120209,
XM_005637120, XM_014117777, XM_014106582, XM_014115665, XM_005622842, XM_014107538, XM_005627660, XM_005627875, XM_005640070, XM_005626123, XM_005631959, XM_005639956, XM_005618166, XM_014111739, XM_014112934, XM_005620194, XM_014110479, XM_005640494, XM_014110383, XM_014111089, XM_014106528, XM_014110769, XM_014112932, XM_014117068, XM_014112603,
XM_014120206, XM_014110713, XM_003432496, XM_014111316, XM_541027, XM_014110114, XM_014111764, XM_014109033, XM_014107380, XM_005635472, XM_014120208, XM_014118579, XM_014111558, XM_005628834, XM_014109958, XM_014107396, XM_005628465, XM_005616993, XM_014121745, XM_852797, XM_005627037, XM_014117778, XM_014107411, XM_014119108, XM_014111087,
XM_005627560, XM_857973, XM_005634577, XM_014110116, XM_005625596, XM_014108288, XM_005628579, XM_014108752, XM_014120003, XM_014122766, XM_535503, XM_549139, XM_005639955, XM_014119673, XM_014113721, XM_005633311, XM_014121715, XM_005625668, XM_014110123, XM_014118580, XM_005640990, XM_014110774, XM_014122763, XM_005616330, XM_014113683,
XM_005622831, XM_014107537, XM_014118812, XM_014106648, XM_014112129, XM_005637126, XM_014111321, XM_005630379, XM_005626569, XM_014119017, XM_014107400, XM_014119437, XM_014120795, XM_005627424, XM_014118460, XM_014108794, XM_005635379, XM_014110007, XM_005620767, XM_014109740, XM_005637124, XM_014121492, XM_005634585, XM_005639159, XM_014111322,
XM_014116665, XM_005627912, XM_005638869, XM_014112604, XM_005615267, XM_005627876, XM_014108786, XM_014114786, XM_014110764, XM_014106536, XM_014108623, XM_014106396, XM_014117079, XM_540020, XM_005637937, XM_005622295, XM_014112504, XM_005639820, XM_005623470, XM_542756, XM_014115412, XM_005626238, XM_014106382, XM_014109582, XM_014106321,
XM_005618167, XM_535479, XM_014113112, XM_005635189, XM_005637125, XM_537895, XM_005634156, XM_014115427, XM_014119420, XM_005626666, XM_014119901, XM_014110190, XM_014117787, XM_005641552, XM_014109022, XM_005617470, XM_005626103, XM_005639449, XM_014110087, XM_005624295, XM_005621021, XM_014111815, XM_014114959, XM_537978, XM_014110119,
XM_005639732, XM_005634586, XM_014114821, XM_005639911, XM_005625347, XM_014118119, XM_014121863, XM_014120778, XM_014119424, XM_005640071, XM_014112849, XM_014107428, XM_014112503, XM_014113690, XM_005635603, XM_545156, XM_003433555, XM_005633353, XM_005633413, XM_005627034, XM_005637933, XM_005620894, XM_014107367, XM_014110189, XM_014120207,
XM_014112602, XM_005640068, XM_014113041, XM_005637186, XM_014106523, XM_005615663, XM_014106825, XM_014106500, XM_014118028, XM_014111090, XM_005639162, XM_005623202, XM_005616998, XM_534592, XM_005635606, XM_014115487, XM_014107341, XM_014122762, XM_535797, XM_014110172, XM_005620211, XM_014122592, XM_014122749, XM_014110411, XM_014110122,
XM_005625669, XM_014113096, XM_005625450, XM_014119019, XM_014109245, XM_005641566, XM_005627826, XM_014113312, XM_863127, XM_014120136, XM_014122769, XM_005638044, XM_014112479, XM_014113681, XM_014107382, XM_014106814, XM_005625638, XM_014112608, XM_005627874, XM_005624991, XM_014111599, XM_014110768, XM_014121721, XM_014110282, XM_005622409,
XM_005627035, XM_014122640, XM_014117898, XM_005635602, XM_005634581, XM_014106743, XM_005639734, XM_005629935, XM_014117775, XM_005636951, XM_005640259, XM_014112276, XM_005618416, XM_005620083, XM_005627663, XM_014121516, XM_005634339, XM_014118410, XM_014106857, XM_005638494, XM_005620769, XM_005634579, XM_014107539, XM_005615913, XM_005621312,
XM_014110037, XM_005628995, XM_005627548, XM_005618042, XM_005639605, XM_005641777, XM_014106817, XM_014106540, XM_014111330, XM_014111814, XM_005630200, XM_014110719, XM_005630334, XM_014110093, XM_005637940, XM_014120006, XM_014118162, XM_014117576, XM_850232, XM_844277, XM_014108655, XM_014114896, XM_005638783, XM_005634649, XM_535985,
XM_005621965, XM_005624294, XM_005634340, XM_014119576, XM_005634582, XM_005640258, XM_014110313, XM_547960, XM_014121743, XM_014110113, XM_014116112, XM_005623340, XM_014112606, XM_014120762, XM_544680, XM_014113718, XM_014110385, XM_851678, XM_005636710, XM_005638472, XM_014118106, XM_005627476, XM_014114464, XM_014108463, XM_014118107,
XM_014110384, XM_014118975, XM_005634104, XM_003639531, XM_014106578, XM_014112506, XM_014107328, XM_005632332, XM_005615912, XM_014113373, XM_005639342, XM_014110156, XM_014109043, XM_014110709, XM_005624734, XM_014106526, XM_005627213, XM_005633661, XM_005637938, XM_014108547, XM_014118172, XM_014120214, XM_005623915, XM_005629907, XM_005616329,
XM_003639977, XM_014120201, XM_005620197, XM_005625699, XM_005637119, XM_537589, XM_014114958, XM_846787, XM_005634785, XM_014112966, XM_005628960, XM_005641621, XM_845227, XM_014112648, XM_536288, XM_005637140, XM_014113687, XM_005622263, XM_005617424, XM_005639821, XM_014106401, XM_014108625, XM_014112120, XM_005631991, XM_005615687,
XM_014117758, XM_005627842, XM_005633838, XM_014109374, XM_014110418, XM_005638473, XM_848815, XM_539054, XM_014118411, XM_014106875, XM_014120211, XM_014110761, XM_014119419, XM_014110710, XM_005622832, XM_014119290, XM_014109789, XM_005630335, XM_014106319, XM_014112828, XM_014117523, XM_005639729, XM_014118802, XM_014106394, XM_005622650,
XM_014110115, XM_005633770, XM_014110485, XM_014109528, XM_014112829, XM_014108661, XM_005629967, XM_005640110, XM_014118810, XM_014117399, XM_014117235, XM_005621916, XM_014109619, XM_014117236, XM_005628835, XM_005635502, XM_014109620, XM_014110079, XM_005622271, XM_005635496, XM_005636994, XM_014110120, XM_005616994, XM_546518, XM_005627545,
XM_014108580, XM_014106656, XM_005621435, XM_014107007, XM_005627659, XM_005639448, XM_005628466, XM_005615545, XM_861095, XM_005633933, XM_014115009, XM_005627803, XM_014113152, XM_534280, XM_014118809, XM_005628562, XM_014119425, XM_014108464, XM_014108925, XM_844168, XM_014115429, XM_014112226, XM_014110162, XM_014119616, XM_005639324,
XM_538149, XM_005634584, XM_014110717, XM_014113922, XM_014108941, XM_014120836, XM_014106546, XM_005641410, XM_014113679, XM_014106517, XM_014110369, XM_014117237, XM_014121679, XM_014122108, XM_014120088, XM_005620189, XM_534828, XM_005618168, XM_005615565, XM_014113280, XM_014107381, XM_014118581, XM_014118466, XM_014117776, XM_014113688,
XM_005615929, XM_014111459, XM_005622216, XM_547668, XM_856322, XM_005638782, XM_014120231, XM_003432014, XM_005636976, XM_014111323, XM_014115054, XM_014108657, XM_005637761, XM_014106545, XM_014109791, XM_014121500, XM_014120185, XM_005640069, XM_005620084, XM_014110117, XM_005618190, XM_533554, XM_014117234, XM_014107386, XM_005615963,
XM_543801, XM_014111041, XM_014112502, XM_014112507, XM_005622830, XM_014117332, XM_005616779, XM_005621925, XM_014121707, XM_014110859, XM_014110140, XM_014111761, XM_005622125, XM_535132, XM_544049, XM_846336, XM_014106521, XM_014112733, XM_014107399, XM_005616780, XM_537186, XM_014120005, XM_014115430, XM_014113678, XM_005628959,
XM_014119423, XM_014111039, XM_014118578, XM_005635783, XM_014113891, XM_533279, XM_005639819, XM_538165, XM_014121692, XM_014106580, XM_534508, XM_014111324, XM_014118123, XM_005638474, XM_014112933, XM_014122143, XM_014119766, XM_005622969, XM_014119117, XM_005617482, XM_005625667, XM_014106702, XM_005623339, XM_014113685, XM_005639818,
XM_014118142, XM_014112605, XM_014106255, XM_014110718, XM_005637939, XM_005616691, XM_014106508, XM_005620209, XM_014110708, XM_014120343, XM_014122639, XM_014108654, XM_005629169, XM_005637936, XM_849201, XM_005621919, XM_014110864, XM_860764, XM_005639680, XM_532130, XM_014113692, XM_014106544, XM_014108662, XM_014120205, XM_005622217,
XM_014107379, XM_005641194, XM_531667, XM_014117550, XM_005623314, XM_014112349, XM_005617274, XM_005641567, XM_014106390, XM_005628957, XM_014118161, XM_548736, XM_014113411, XM_014120202, XM_005629173, XM_014113684, XM_005615908, XM_014121284, XM_005621311, XM_005623203, XM_005628748, XM_005629168, XM_005615268, XM_014108309, XM_005635784,
XM_014106477, XM_014111013, XM_014117761, XM_844427, XM_005639380, XM_014108927, XM_005615489, XM_005619757, XM_014118509, XM_005619236, XM_005618648, XM_014110409, XM_014106405, XM_014108658, XM_005620188, XM_014110707, XM_014122603, XM_014119674, XM_014106318, XM_014115666, XM_014109314, XM_014114209, XM_014111763, XM_014120834, XM_005633629,
XM_861130, XM_005627658, XM_014106654, XM_005633310, XM_005620768, XM_014119252, XM_014117165, XM_014107427, XM_014110121, XM_014113895, XM_005615886, XM_547575, XM_014114988, XM_005627911, XM_014120200, XM_014119421, XM_005622837, XM_014121409, XM_014110484, XM_014121521, XM_014106322, XM_014108790, XM_537237, XM_005615911, XM_014106317,
XM_014108656, XM_014122759, XM_014112600, XM_014118118, XM_859725, XM_003639460, XM_539698, XM_014114264, XM_014112708, XM_014106446, XM_847417, XM_014121374, XM_014119677, XM_014106583, XM_005641515, XM_014110767, XM_014115955, XM_014106497, XM_005633839, XM_005632109, XM_014106389, XM_014106519, XM_014117724, XM_014119513, XM_005633934,
XM_014120212, XM_005622270, XM_005628956, XM_014113092, XM_003435528, XM_003434882, XM_005627039, XM_014110762, XM_014112116, XM_005627877, XM_014118843, XM_014116918, XM_014120204, XM_014117117, XM_003435479, XM_014110405, XM_005615566, XM_005627562, XM_014117524, XM_014110483, XM_014107540, XM_014110006, XM_014111320, XM_005615917, XM_014119018,
XM_014114456, XM_014118180, XM_005618461, XM_014120199, XM_005639340, XM_005637123, XM_014115168, XM_014121691, XM_014110410, XM_005637973, XM_014117551, XM_005627478, XM_005642175, XM_014110407, XM_014111595, XM_005615988, XM_005627569, XM_014119676, XM_005618044, XM_014106506, XM_005618773, XM_014117522, XM_005639910, XM_005631958, XM_014118165,
XM_005634583, XM_014107387, XM_014118897, XM_005625451, XM_014110482, XM_014109790, XM_005624676, XM_014110716, XM_005617273, XM_005620193, XM_014109378, XM_014120068, XM_014120203, XM_014118027, XM_535940, XM_014109889, XM_005625666, XM_014108745, XM_005627212, XM_014115274, XM_005621310, XM_014114457, XM_014106711, XM_005641516, XM_014121802,
XM_014110772, XM_005626094, XM_005638780, XM_005630377, XM_014110126, XM_014109957, XM_005639377, XM_014117997, XM_005615394, XM_014117060, XM_014117998, XM_005616999, XM_005628606, XM_005637532, XM_014119422, XM_014114127, XM_541503, XM_005620195, XM_014121499, XM_014119572, XM_014106813, XM_014117238, XM_014112716, XM_005629180, XM_014112848,
XM_005627547, XM_859534, XM_014108942, XM_005617223
